Disease: Abnormality of the pancreatic islet cells
Species: Homo sapiens
Database: DisGeNET, all sources
UMLS: C4025043
Class: Anatomical Abnormality

Score 0.1 to 0.3 (6):
- KCNJ11 (potassium inwardly rectifying channel subfamily J member 11)
- MEN1 (menin 1)
- PLAGL1 (PLAG1 like zinc finger 1)
- ABCC8 (ATP binding cassette subfamily C member 8)
- HYMAI (hydatidiform mole associated and imprinted)
- ZFP57 (ZFP57 zinc finger protein)
